Transcription factor: CTNNBIP1 (catenin beta interacting protein 1)
Species: Homo sapiens
Database: TFLink, small- and large-scale evidence

Targets (3):
MMP14, GLI2, STMN2
